GOBP_CHONDROITIN_SULFATE_PROTEOGLYCAN_METABOLIC_PROCESS
Homo sapiens, MSigDB 2026.2.Hs, GO biological process

chondroitin sulfate proteoglycan metabolic process

Exact source: GO:0050654

Members (32):
ARSB B3GALT6 B3GAT1 B3GAT2 B3GAT3 B4GALT7 CHPF CHPF2 CHST11 CHST12 CHST13 CHST15 CHST3 CHST7 CHST9 CHSY1 CHSY3 CSGALNACT1 CSGALNACT2 DSE DSEL GALNS GUSB HEXB HYAL1
HYAL4 PXYLP1 SLC35B2 UGDH UST XYLT1 XYLT2
